Organism: Homo sapiens
Source: Enrichr library Rummagene kinases
Set type: gene sets mined from supplementary tables of open-access papers
Resource: https://rummagene.com/

Genes (44):
C4B_2, CTH, CEP290, CFH, CCND1, CEP83, CD46, CEP164, COL4A3, COL4A5, CLDN19, CFB, CC2D2A, CD2AP, C4B, CRB2, C1QA, CFHR1, COL4A4, CLCN5, C3, COQ2, CFHR2, CEP120, COQ6,
CFI, CPLANE1, CTLA4, CLCNKB, C1QB, CSPP1, C1QC, CNNM2, CISD2, CA2, CLDN16, CASR, CLCNKA, COL4A6, CFHR4, CEP41, C4A, CFHR3, CD151

Gene list: PMC8665482-12882 2021 2553 MOESM1 ESM.docx-0-BUB1B BUB1B
Study: PMC8665482
